GOBP_MACROAUTOPHAGY
Mus musculus, MSigDB 2026.2.Mm, GO biological process

macroautophagy

Exact source: GO:0016236

Members (360):
Chmp1b, Spata33, Fbxl4, Hspb8, Sirt1, Rab7, Map3k7, Dram1, Gaa, Pex12, Lmx1b, Psmd14, Nipsnap1, Fbxw7, Tlr2, Ehmt2, Vti1b, Atg9b, Wdr45b, Adcy10, Hif1a, Vps4b, Ufm1, Vps41, Dnajc16,
Zranb1, Mcoln1, Bcl2l13, Ift20, Uba5, Nipsnap2, Atg16l2, Rnf213, Pip4k2c, Npc1, Ubxn6, Pex5, Atg4a, Trim13, Gm5431, Gba1, Oma1, Ube3c, Stam, Clec16a, Ubqln1, Atm, Trp53, Atg14, Wdr45,
Hk2, Snx30, Hdac6, Rab3gap1, Smurf1, Sting1, Chmp5, Map1lc3b, Cdk5rap3, Wdr24, Retreg1, Aup1, Pik3c3, Wac, Fbxo7, Atp6v0a4, Pex2, Huwe1, Znrf1, Prkn, Scoc, Wipi2, Eif2ak1, Snx14, Calm2,
Rab12, Rubcnl, Mtor, Gsk3a, Snapin, Vps13c, Lgals8, Snx4, Setd2, Epm2a, Atg9a, Rab23, Tigar, Gabarapl2, Stbd1, Pip4k2b, Rubcn, Pik3c2b, Ap5z1, Slc25a5, Tecpr1, Fundc1, Mtm1, Trim21, Atp6v0a1,
Rimoc1, Usp30, Atg3, Atp13a2, Tsc1, Zfyve1, Atp6v0a2, Synpo2, Vdac1, Ei24, Vps25, Htra2, Elapor1, Scfd1, Sesn3, Vamp8, Trp53inp2, Bnip3l, Traf6, Lamp2, Snap29, Rnf186, Tom1, Cdc37, Vps16,
Phb2, Dcn, Tmem41b, Ykt6, Chmp2b, Adrb2, Tmem74, Larp1, Fez2, Pim2, Dele1, Supt5, Yod1, Vps13d, Arfip2, Chek2, Snx18, Gpsm1, Vps37c, Sptlc1, F830016B08Rik, Deptor, Atg101, Btrc, Chmp1a,
Chmp6, Zfyve26, Slc25a4, Ufl1, Ulk2, Sh3glb1, Rab19, Efnb1, Rab2b, Lrrk2, Atg16l1, Bnip3, Iigp1, Ap4m1, Sptlc2, Moap1, Diaph3, Ogt, Tsc2, Chmp2a, Kdr, Htt, Pafah1b2, Atg4d, Atg10,
Rb1cc1, Cers1, Ddrgk1, Rbx1, Tgtp2, Spart, Plekhm1, Emc6, Qsox1, Srebf1, Cln3, Mfsd8, Irgq, Timm23, Fyco1, Usp36, Ralb, Epg5, Lamtor1, Rragc, Fez1, Lzts1, Gimap6, Elavl1, Nipsnap3a,
Arl8b, Becn2, Csnk2a1, Calm3, Pex10, Prkaa1, Hmox1, Znrf2, Ambra1, Mul1, Wdfy3, Afg2b, Ubqln2, Rab33a, Ikbkg, Il4, Mfn2, Stub1, Retreg2, Lrsam1, Zdhhc19, Cul1, Cttn, Ulk1, Lrba,
Acbd5, Trp53inp1, Map1lc3a, Ufc1, Rnf5, Usp33, Pik3c2a, Chmp7, Pdzd8, Pink1, Atg4b, Vti1a, Tex264, Syk, Ubac2, Nbr1, Tbc1d5, Vmp1, Ift88, Becn1, Tgtp1, Chmp3, Plaa, Ubqln4, Vps11,
Myo5a, Stx17, Calm1, Usp7, Smcr8, Vps37b, Pdcd6ip, Rab2a, Elp6, Calcoco2, Ep300, Atg5, Atg12, Uvrag, Gabarapl1, Stam2, Gm12185, Pikfyve, Irgm2, Pjvk, Sec22b, Rraga, Gabarap, Pip4k2a, Atg7,
Parl, Nod1, Wdr81, Rab33b, Bag3, Rab1b, Stx12, Prkaa2, Rnf41, Pacs2, Nrbp2, Ctsd, Rab3gap2, Atg2b, Lypla1, Rheb, Rab39, Atg4c, Rnf31, Vcp, Tspo, Sesn1, Tomm7, Csnk1a1, Poldip2,
Dnm1l, Armc3, Spg11, Mapk3, Phf23, Egfr, Trim32, Plekhm2, Atg2a, Vps4a, Nipsnap3b, Rptor, Tbc1d14, Atg13, Irgm1, Nupr1, Fkbp8, Tmem39a, Sqstm1, Tbc1d25, Ripk2, Tcirg1, Ulk3, Vps33a, Wipi1,
9930111J21Rik1, Nod2, Rps6kb1, Vps39, Bcas3, Vps13a, Mtmr3, Arhgap26, Rufy4, Optn, Psen1, Eif2s1, C9orf72, Retreg3, Pptc7, Kat5, Vps18, Gm4841, Snx7, Ube2a, Sesn2, Hdac10, Snf8, Ephb2, Gnai3,
Atp2a2, Rab1a, Abi2, Chmp4c, Pik3r4, Rab43, Tbc1d12, Tbk1, Igtp, Atp5if1
